Organism: Homo sapiens
Source: Enrichr library DisGeNET
Set type: genes associated with a disease
Resource: https://www.disgenet.org

Genes (15):
CD28 CD40LG CTLA4 EXOSC3 GPI HLA-DRB1 IFNG IL10 IL23R IL4 NOS2 RBM45 S100A10 TLR5 TUBA1B

Gene list: Paracoccidioidomycosis
